GO term: serotonin secretion
Species: Caenorhabditis elegans
Database: Gene Ontology annotations
Description: The regulated release of serotonin by a cell. Serotonin (5-hydroxytryptamine, or 5-HT) is a monoamine synthesized in serotonergic neurons in the central nervous system, enterochromaffin cells in the gastrointestinal tract and some immune system cells.
Identifier: GO:0001820
Synonyms: 5-HT secretion; 5-hydroxytryptamine secretion
Parent terms: is a organic hydroxy compound transport; is a signal release; is a nitrogen compound transport
Aspect: biological process
Evidence codes: IMP mutant phenotype

Genes annotated directly (2):
- fat-3 (Delta(6)-fatty-acid desaturase fat-3;Fatty acid desaturase domain-containing protein): involved in, IMP PMID:14625390
- unc-31 (Calcium-dependent secretion activator): involved in, IMP PMID:15044551; IMP PMID:3200316
